Organism: Arabidopsis thaliana
Source: Gene Ontology annotations
Aspect: biological process
Evidence codes: IBA biological aspect of ancestor

Genes annotated directly: involved in, IBA (5):
- AT4G05360 (Zinc knuckle (CCHC-type) family protein)
- EMB2773 (PHD finger family protein)
- SYN2 (Rad21/Rec8-like family protein)
- SYN3 (Rad21/Rec8-like family protein)
- SYN4 (sister chromatid cohesion 1 protein 4)

GO term: replication-born double-strand break repair via sister chromatid exchange
The repair of a replication-born double-strand DNA break in which the DNA molecule is repaired using the homologous sequence of the sister chromatid which serves as a template to repair the breaks.
Identifier: GO:1990414
Synonyms: replication-born DSB repair by SCE
Parent terms: is a double-strand break repair via homologous recombination
